Organism: Mus musculus
Source: CellMarker 2.0
Tissue: Brain
Condition: normal

Marker genes (3):
- Dntt (deoxynucleotidyltransferase, terminal): experiment (PMID 34949812)
- Flt3 (FMS-like tyrosine kinase 3): experiment (PMID 34949812)
- Rag2 (recombination activating gene 2): experiment (PMID 34949812)

Cell type: Lymphoid progenitor cell, Brain
Cell Ontology: CL:0000838
Papers: Benchmarking atlas-level data integration in single-cell genomics. Nature methods 2021 (PMID 34949812)
